Organism: Homo sapiens
Source: Enrichr library Rummagene transcription factors
Set type: gene sets mined from supplementary tables of open-access papers
Resource: https://rummagene.com/

Genes (141):
- RFX3 (regulatory factor X3)
- RSPH4A (radial spoke head component 4A)
- FAM24B (family with sequence similarity 24 member B)
- PROX1 (prospero homeobox 1)
- NCALD (neurocalcin delta)
- PTPRO (protein tyrosine phosphatase receptor type O)
- MSX1 (msh homeobox 1)
- CRISPLD1 (cysteine rich secretory protein LCCL domain containing 1)
- CADM2 (cell adhesion molecule 2)
- BMP7 (bone morphogenetic protein 7)
- FRMD4B (FERM domain containing 4B)
- LIPG (lipase G, endothelial type)
- EDNRB (endothelin receptor type B)
- TMEM132B (transmembrane protein 132B)
- ANKEF1 (ankyrin repeat and EF-hand domain containing 1)
- GPM6A (glycoprotein M6A)
- PCDHGA5 (protocadherin gamma subfamily A, 5)
- SNCAIP (synuclein alpha interacting protein)
- SEZ6L (seizure related 6 homolog like)
- MAP2 (microtubule associated protein 2)
- SPRY1 (sprouty RTK signaling antagonist 1)
- TAGLN3 (transgelin 3)
- FAM24A (family with sequence similarity 24 member A)
- BCAN (brevican)
- FABP7 (fatty acid binding protein 7)
- HMGCS1 (3-hydroxy-3-methylglutaryl-CoA synthase 1)
- CDKN1A (cyclin dependent kinase inhibitor 1A)
- FOS (Fos proto-oncogene, AP-1 transcription factor subunit)
- ID4 (inhibitor of DNA binding 4)
- PCDHGA7 (protocadherin gamma subfamily A, 7)
- CDH7 (cadherin 7)
- MLC1 (modulator of VRAC current 1)
- TLE3 (TLE family member 3, transcriptional corepressor)
- FXYD6 (FXYD domain containing ion transport regulator 6)
- SAMD12 (sterile alpha motif domain containing 12)
- PCDH20 (protocadherin 20)
- PCDHGB4 (protocadherin gamma subfamily B, 4)
- ERMN (ermin)
- NFIA (nuclear factor I A)
- PCDHGA9 (protocadherin gamma subfamily A, 9)
- KCNA2 (potassium voltage-gated channel subfamily A member 2)
- SORL1 (sortilin related receptor 1)
- SEC11C (SEC11 homolog C, signal peptidase complex subunit)
- RFX4 (regulatory factor X4)
- PTPRZ1 (protein tyrosine phosphatase receptor type Z1)
- PCDHGA10 (protocadherin gamma subfamily A, 10)
- POSTN (periostin)
- FGFBP3 (fibroblast growth factor binding protein 3)
- ZMAT3 (zinc finger matrin-type 3)
- NLGN1 (neuroligin 1)
- TUBA1A (tubulin alpha 1a)
- PCDHB7 (protocadherin beta 7)
- OLIG1 (oligodendrocyte transcription factor 1)
- TNFRSF21 (TNF receptor superfamily member 21)
- C3AR1 (complement C3a receptor 1)
- BEST3 (bestrophin 3)
- MSMO1 (methylsterol monooxygenase 1)
- GRIA4 (glutamate ionotropic receptor AMPA type subunit 4)
- CA2 (carbonic anhydrase 2)
- EDN3 (endothelin 3)
- GPR37L1 (G protein-coupled receptor 37 like 1)
- CUZD1 (CUB and zona pellucida like domains 1)
- RAP1GAP (RAP1 GTPase activating protein)
- HOXA13 (homeobox A13)
- DLL3 (delta like canonical Notch ligand 3)
- GABRA4 (gamma-aminobutyric acid type A receptor subunit alpha4)
- PCDHGA12 (protocadherin gamma subfamily A, 12)
- PCDHGB1 (protocadherin gamma subfamily B, 1)
- MYO16 (myosin XVI)
- DSCAM (DS cell adhesion molecule)
- AQP4 (aquaporin 4)
- VIT (vitrin)
- NEUROD1 (neuronal differentiation 1)
- HEPACAM (hepatic and glial cell adhesion molecule)
- SLC1A2 (solute carrier family 1 member 2)
- RRAGD (Ras related GTP binding D)
- DDN (dendrin)
- EDA2R (ectodysplasin A2 receptor)
- LRRTM2 (leucine rich repeat transmembrane neuronal 2)
- SULF2 (sulfatase 2)
- TSPAN7 (tetraspanin 7)
- PCDHGA3 (protocadherin gamma subfamily A, 3)
- ADCYAP1R1 (ADCYAP receptor type I)
- KCND3 (potassium voltage-gated channel subfamily D member 3)
- OLIG2 (oligodendrocyte transcription factor 2)
- PCDHGA1 (protocadherin gamma subfamily A, 1)
- GABRA2 (gamma-aminobutyric acid type A receptor subunit alpha2)
- AFF2 (ALF transcription elongation factor 2)
- SLITRK3 (SLIT and NTRK like family member 3)
- IGFBPL1 (insulin like growth factor binding protein like 1)
- RGS17 (regulator of G protein signaling 17)
- S100B (S100 calcium binding protein B)
- DDIT4L (DNA damage inducible transcript 4 like)
- PPP2R2B (protein phosphatase 2 regulatory subunit Bbeta)
- ASCL1 (achaete-scute family bHLH transcription factor 1)
- ELAVL4 (ELAV like RNA binding protein 4)
- MEOX2 (mesenchyme homeobox 2)
- MEGF10 (multiple EGF like domains 10)
- PCDHGB8P (protocadherin gamma subfamily B, 8 pseudogene)
- RND2 (Rho family GTPase 2)
- PCDHGA4 (protocadherin gamma subfamily A, 4)
- CYRIA (CYFIP related Rac1 interactor A)
- ITGA7 (integrin subunit alpha 7)
- GPM6B (glycoprotein M6B)
- SYT6 (synaptotagmin 6)
- CCND2 (cyclin D2)
- PCDHGB7 (protocadherin gamma subfamily B, 7)
- SHC3 (SHC adaptor protein 3)
- KCTD12 (potassium channel tetramerization domain containing 12)
- ACSL3 (acyl-CoA synthetase long chain family member 3)
- PPP1R1C (protein phosphatase 1 regulatory inhibitor subunit 1C)
- VSNL1 (visinin like 1)
- PCDHGA2 (protocadherin gamma subfamily A, 2)
- TMEM170B (transmembrane protein 170B)
- DCX (doublecortin)
- KCNJ16 (potassium inwardly rectifying channel subfamily J member 16)
- DMRTA2 (DMRT like family A2)
- PCDHGA8 (protocadherin gamma subfamily A, 8)
- PTN (pleiotrophin)
- PCDHGB6 (protocadherin gamma subfamily B, 6)
- NRN1 (neuritin 1)
- SYT4 (synaptotagmin 4)
- TOX3 (TOX high mobility group box family member 3)
- HEY1 (hes related family bHLH transcription factor with YRPW motif 1)
- PCDHGA6 (protocadherin gamma subfamily A, 6)
- FXYD6P3 (FXYD domain containing ion transport regulator 6 pseudogene 3)
- PCDH17 (protocadherin 17)
- RFTN2 (raftlin family member 2)
- GLUL (glutamate-ammonia ligase)
- RGR (retinal G protein coupled receptor)
- PHYHIPL (phytanoyl-CoA 2-hydroxylase interacting protein like)
- SLC1A3 (solute carrier family 1 member 3)
- PTGDS (prostaglandin D2 synthase)
- PCDHGC3 (protocadherin gamma subfamily C, 3)
- TRIM9 (tripartite motif containing 9)
- IFI44L (interferon induced protein 44 like)
- CHRNA9 (cholinergic receptor nicotinic alpha 9 subunit)
- PCDHGA11 (protocadherin gamma subfamily A, 11)
- SPARCL1 (SPARC like 1)
- GAP43 (growth associated protein 43)
- INSM1 (INSM transcriptional repressor 1)

Gene set: PMC8421368-41598 2021 97059 MOESM3 ESM.xlsx-Genesets-GSC GSC
Study: PMC8421368
